Organism: Homo sapiens
Source: Enrichr library Enrichr Users Contributed Lists 2020
Set type: gene lists contributed by users
Resource: https://maayanlab.cloud/Enrichr

Genes (13):
- RIOK3 (RIO kinase 3)
- TBC1D14 (TBC1 domain family member 14)
- ARHGAP23 (Rho GTPase activating protein 23)
- PRKCA (protein kinase C alpha)
- FRY (FRY microtubule binding protein)
- CALD1 (caldesmon 1)
- TREML1 (triggering receptor expressed on myeloid cells like 1)
- RANBP3 (RAN binding protein 3)
- IRS2 (insulin receptor substrate 2)
- SZRD1 (SUZ RNA binding domain containing 1)
- ARHGEF17 (Rho guanine nucleotide exchange factor 17)
- GPSM3 (G protein signaling modulator 3)
- MTSS1 (MTSS I-BAR domain containing 1)

Gene set: Phosphoproteomics platelets Perseus ttest: P<0.05 and log2 fold>1
